RpoS
Escherichia coli K-12, iModulonDB, PRECISE 278

Regulator: RpoS
Function: General stress response
Category: Stress Response
Method: independent component analysis of RNA-seq profiles; genes with weights of opposite sign move in opposite directions

Genes (107):
- ycaC (putative hydrolase YcaC): weight +0.147
- yiaG (putative DNA-binding transcriptional regulator YiaG): weight +0.141
- ygaM (tail-anchored inner membrane protein YgaM): weight +0.131
- blc (outer membrane lipocalin protein): weight +0.119
- poxB (pyruvate oxidase): weight +0.117
- yahO (DUF1471 domain-containing protein YahO): weight +0.113
- ybhP (endonuclease/exonuclease/phosphatase domain-containing protein YbhP): weight +0.113
- katE (catalase HPII): weight +0.112
- otsB (trehalose-6-phosphate phosphatase): weight +0.110
- yfcG (disulfide bond oxidoreductase YfcG): weight +0.109
- osmY (osmotically inducible protein Y): weight +0.109
- ycgB (PF04293 family protein YcgB): weight +0.107
- ymgE (PF04226 family protein YmgE): weight +0.107
- clsB (cardiolipin synthase B): weight +0.106
- elaB (tail-anchored inner membrane protein ElaB): weight +0.104
- tktB (transketolase 2): weight +0.103
- talA (transaldolase A): weight +0.102
- msyB (acidic protein MsyB): weight +0.099
- yeaG (protein kinase YeaG): weight +0.097
- yebV (DUF1480 domain-containing protein YebV): weight +0.097
- osmF (glycine betaine ABC transporter periplasmic binding protein OsmF): weight +0.096
- ggt (glutathione hydrolase proenzyme): weight +0.095
- yeaH (DUF444 domain-containing protein YeaH): weight +0.094
- otsA (trehalose-6-phosphate synthase): weight +0.093
- yegP (DUF1508 domain-containing protein YegP): weight +0.092
- ahr (NADPH-dependent aldehyde reductase Ahr): weight +0.092
- ecnB (bacteriolytic entericidin B lipoprotein): weight +0.092
- ydhS (FAD/NAD(P) binding domain-containing protein YdhS): weight +0.091
- ybgA (DUF1722 domain-containing protein YbgA): weight +0.090
- wrbA (NAD(P)H:quinone oxidoreductase): weight +0.090
- yghA (NADP(+)-dependent aldehyde reductase): weight +0.087
- patA (putrescine aminotransferase): weight +0.086
- ybdK (putative glutamate--cysteine ligase 2): weight +0.084
- adhP (ethanol dehydrogenase/alcohol dehydrogenase): weight +0.084
- bfr (bacterioferritin): weight +0.084
- ytjA (DUF1328 domain-containing protein YtjA): weight +0.084
- yehY (glycine betaine ABC transporter membrane subunit YehY): weight +0.081
- ybaY (PF09619 family lipoprotein YbaY): weight +0.080
- yegS (lipid kinase YegS): weight +0.079
- yccJ (PF13993 family protein YccJ): weight +0.078
- yhcO (putative barnase inhibitor): weight +0.077
- treA (periplasmic trehalase): weight +0.076
- amyA (alpha-amylase): weight +0.076
- fbaB (fructose-bisphosphate aldolase class I): weight +0.076
- gabT (4-aminobutyrate aminotransferase GabT): weight +0.076
- gabD (succinate-semialdehyde dehydrogenase (NADP(+)) GabD): weight +0.075
- ybhN (PF03706 family inner membrane protein YbhN): weight +0.071
- kbp (K(+) binding protein): weight +0.071
- yphA (putative inner membrane protein): weight +0.070
- yqjK (PF13997 family protein YqjK): weight +0.070
- yodD (stress-induced protein): weight +0.069
- lhgD (L-2-hydroxyglutarate dehydrogenase): weight +0.069
- yahK (aldehyde reductase, NADPH-dependent): weight +0.068
- yjdN (PF06983 family protein YjdN): weight +0.067
- dgcM (diguanylate cyclase DgcM): weight +0.064
- gabP (4-aminobutanoate:H(+) symporter): weight +0.064
- ydeI (BOF family protein YdeI): weight +0.063
- psiF (phosphate starvation-inducible protein PsiF): weight +0.062
- yqjD (ribosome- and membrane-associated DUF883 domain-containing protein YqjD): weight +0.062
- aldB (aldehyde dehydrogenase B): weight +0.062
- yqjC (DUF1090 domain-containing protein YqjC): weight +0.061
- yhbO (protein/nucleic acid deglycase 2): weight +0.061
- yliI (aldose sugar dehydrogenase YliI): weight +0.060
- osmE (osmotically-inducible lipoprotein OsmE): weight +0.060
- yehX (glycine betaine ABC transporter ATP binding subunit YehX): weight +0.060
- glaH (glutarate dioxygenase GlaH): weight +0.060
- ybaA (DUF1428 domain-containing protein YbaA): weight +0.059
- yebF (secreted protein YebF): weight +0.059
- yehW (glycine betaine ABC transporter membrane subunit YehW): weight +0.059
- fic (putative adenosine monophosphate--protein transferase Fic): weight +0.059
- yehE (DUF2574 domain-containing protein YehE): weight +0.058
- yqjE (inner membrane protein YqjE): weight +0.058
- yedP (putative mannosyl-3-phosphoglycerate phosphatase): weight +0.056
- yhjG (AsmA family protein YhjG): weight +0.056
- yeaQ (PF04226 family protein YeaQ): weight +0.055
- ybgS (PF13985 family protein YbgS): weight +0.053
- ydcK (putative acyltransferase YdcK): weight +0.053
- mlrA (DNA-binding transcriptional activator MlrA): weight +0.053
- yciF (DUF892 domain-containing protein YciF): weight +0.052
- pdeR (cyclic di-GMP phosphodiesterase PdeR): weight +0.052
- osmC (osmotically inducible peroxiredoxin OsmC): weight +0.052
- tam (trans-aconitate 2-methyltransferase): weight +0.052
- curA (NADPH-dependent curcumin/dihydrocurcumin reductase): weight +0.051
- yhjY (putative outer membrane protein YhjY): weight +0.050
- yncG (putative glutathione S-transferase YncG): weight +0.049
- ldtE (L,D-transpeptidase LdtE): weight +0.048
- yohF (putative oxidoreductase YohF): weight +0.048
- yfdC (inner membrane protein YfdC): weight +0.048
- yfiL (DUF2799 domain-containing lipoprotein YfiL): weight +0.047
- rclA (cupric reductase RclA): weight +0.046
- ybiO (moderate conductance mechanosensitive channel YbiO): weight +0.046
- mcbR (DNA-binding transcriptional dual regulator McbR): weight +0.045
- yddH (flavin reductase-like protein YddH): weight +0.045
- yjbJ (putative stress response protein YjbJ): weight +0.045
- sodC (superoxide dismutase (Cu-Zn)): weight +0.044
- ycaP (DUF421 domain-containing protein YcaP): weight +0.043
- ycgX (DUF1398 domain-containing protein YcgX): weight -0.043
- yjiN (DUF445 domain-containing protein YjiN): weight +0.043
- ybeL (DUF1451 domain-containing protein YbeL): weight +0.042
- ydiZ (putative endoribonuclease YdiZ): weight +0.042
- yniA (putative kinase YniA): weight +0.042
- ygdI (DUF903 domain-containing lipoprotein YgdI): weight +0.042
- yqjG (glutathionyl-hydroquinone reductase YqjG): weight +0.042
- ubiC (chorismate lyase): weight +0.042
- ydcS (putative ABC transporter periplasmic binding protein/polyhydroxybutyrate synthase): weight +0.041
- csiE (stationary phase-inducible protein CsiE): weight +0.041
- ygiW (BOF family protein YgiW): weight +0.040
